Organism: Homo sapiens
Source: Harmonizome dataset DGIdb Drug Targets 2026
Set type: drug
Association: protein-drug associations by data aggregation and curation
Measurement: association by data aggregation

Genes (9):
MGMT, AFP, GGT1, GFAP, RARA, MAPK3, MYC, HRAS, NRAS

Gene list: METHYLNITROSOUREA
Link: https://dgidb.org/results?searchType=drug&searchTerms=METHYLNITROSOUREA
